abnormal cilium morphology
Xenopus tropicalis, Xenbase phenotype annotations

Any unspecified morphological anomaly of the cilium, such as, for example, abnormal shape or colour.

Identifier: XPO:0102024
Synonyms: abnormal morphology of cilium

Genes whose perturbation gives this phenotype (1):
- traf7 (TNF receptor associated factor 7): CRISPR PMID:37043537; morpholino injection PMID:37043537
